L-glutamine transport
Saccharomyces cerevisiae S288C, Gene Ontology annotations

The directed movement of glutamine, 2-amino-4-carbamoylbutanoic acid, into, out of or within a cell, or between cells, by means of some agent such as a transporter or pore.

Identifier: GO:0006868
Parent terms: is a neutral amino acid transport; is a L-amino acid transport
Aspect: biological process
Evidence codes: IEA electronic annotation

Genes annotated directly (3):
- AVT1 (Avt1p): involved in, IEA
- AVT3 (Avt3p): involved in, IEA
- AVT4 (Avt4p): involved in, IEA
